# R5_hyp

Organism: Caenorhabditis elegans
Source: WormBase anatomy annotations

Male sensory ray 5 hypodermal cell, fuses with other ray hypodermal cells to form the tail seam

Genes expressed here (4):
- dpy-11 (Thioredoxin-related transmembrane protein 1): WBPaper00005177
- eff-1 (Protein kinase domain-containing protein): WBPaper00005122
- mab-20 (Semaphorin-2A): WBPaper00003939
- plx-1 (Sema domain-containing protein): WBPaper00005257; WBPaper00013415

Further genes annotated to more specific terms (1):
lin-29

Identifier: WBbt:0004793
Parent terms: is a set precursor
Child terms with annotated genes: R5L_hyp (1); R5R_hyp (1)
